N-Ethyl-5'-Carboxamido Adenosine
Homo sapiens, Probes & Drugs

Targets (5):
- KMT2A (lysine methyltransferase 2A): biochemical pActivity 4.4
- CYP2C9 (cytochrome P450 family 2 subfamily C member 9): biochemical pActivity 4.6
- TSHR (thyroid stimulating hormone receptor): biochemical pActivity 6.8
- MAPK1 (mitogen-activated protein kinase 1): biochemical pActivity 6.5
- MEN1 (menin 1): biochemical pActivity 4.4
